Set: Urinary calculus
Species: Homo sapiens
Database: Enrichr library PheWeb 2019
Set type: genes mapped to variants associated with a trait
Resource: http://pheweb.sph.umich.edu/

Genes (43):
AARS1, ANKRD16, ARHGAP19-SLIT1, CCDC179, CD83, CLEC18A, COG4, DAGLA, DCHS2, DDX19A, DDX19B, DSCAML1, EDIL3, ETV3, FKSG63, FOXP2, FPGT-TNNI3K, GLYATL1, IL34, LINC02864, LUZP2, MDFIC, NFAT5, NOB1, NQO1,
PDPR, PIEZO2, PJA1, PLXNA2, PNOC, PTPRD, RP11-529K1.3, SF3B3, SLIT1, SLITRK6, SNX18, ST3GAL2, TCF21, TNNI3K, USP12, VWC2, WWP2, ZNF239
